# response to nutrient

Organism: Macaca mulatta
Source: Gene Ontology annotations
Aspect: biological process
Evidence codes: IBA biological aspect of ancestor; IEA electronic annotation

Any process that results in a change in state or activity of a cell or an organism (in terms of movement, secretion, enzyme production, gene expression, etc.) as a result of a nutrient stimulus.

Genes annotated directly (2):
- BCKDHB (branched chain keto acid dehydrogenase E1 subunit beta): involved in, IBA
- LOC711440 (aldo-keto reductase family 1 member C3): involved in, IEA

Further genes annotated to more specific terms (30):
- CYP24A1 (cytochrome P450 family 24 subfamily A member 1)
- SLC16A1 (solute carrier family 16 member 1)
- SFRP1 (secreted frizzled related protein 1)
- CYP27B1 (cytochrome P450 family 27 subfamily B member 1)
- PLD1 (phospholipase D1)
- SAMTOR (S-adenosylmethionine sensor upstream of mTORC1)
- NCOA3 (nuclear receptor coactivator 3)
- BGLAP (bone gamma-carboxyglutamate protein)
- NXPE3 (neurexophilin and PC-esterase domain family member 3)
- FES (FES proto-oncogene, tyrosine kinase)
- MTOR (mechanistic target of rapamycin kinase)
- CDKN2D (cyclin dependent kinase inhibitor 2D)
- PDK2 (pyruvate dehydrogenase kinase 2)
- GAS6 (growth arrest specific 6)
- HLCS (holocarboxylase synthetase)
- LPL (lipoprotein lipase)
- LOC709988
- KYNU (kynureninase)
- ALPL (alkaline phosphatase, biomineralization associated)
- FOLR1 (folate receptor alpha)
- POSTN (periostin)
- MAT2A (methionine adenosyltransferase 2A)
- NCOA1 (nuclear receptor coactivator 1)
- VDR (vitamin D receptor)
- PRMT1 (protein arginine methyltransferase 1)
- RPS6KB1 (ribosomal protein S6 kinase B1)
- CSNK1A1 (casein kinase 1 alpha 1)
- CDON (cell adhesion associated, oncogene regulated)
- SPP1 (secreted phosphoprotein 1)
- FOLR2 (folate receptor beta)

Identifier: GO:0007584
Synonyms: response to nutrients
Parent terms: is a response to nutrient levels; is a response to chemical
Child terms with annotated genes: cellular response to nutrient (21); response to vitamin (18); behavioral response to nutrient (1)
